decreased circulating interferon-alpha level
Mus musculus, Mouse Genome Informatics, Mammalian Phenotype annotations of single-gene genotypes

reduction in the amount in the blood of one of the type I interferons produced by peripheral blood leukocytes or lymphoblastoid cells that has antiviral activity and activates natural killer cells and B cells

Identifier: MP:0008574
Synonyms: decreased circulating alpha-IFN level; decreased circulating alpha-Interferon level; decreased circulating IFN-alpha level; reduced circulating alpha-IFN level; reduced circulating alpha-Interferon level; reduced circulating IFN-alpha level
Parent terms: is a abnormal circulating interferon-alpha level; is a decreased circulating interferon type I level

Genes whose perturbation gives this phenotype (15):
- Cgas (cyclic GMP-AMP synthase): Cgas<tm1a(EUCOMM)Hmgu>/Cgas<tm1a(EUCOMM)Hmgu> PMID:23989956
- Flt3 (FMS-like tyrosine kinase 3): Flt3<m1Btlr>/Flt3<m1Btlr> PMID:20457904
- Hcfc2 (host cell factor C2): Hcfc2<fkls>/Hcfc2<fkls> PMID:28970238
- Ifnb1 (interferon beta 1, fibroblast): Ifnb1<tm1Tl>/Ifnb1<tm1Tl> PMID:21494554
- Klra17 (killer cell lectin-like receptor, subfamily A, member 17): Klra17<tm1.1Apma>/Klra17<tm1.1Apma> PMID:19075287
- Mavs (mitochondrial antiviral signaling protein): Mavs<tm1Aki>/Mavs<tm1Aki> PMID:18178804
- Pacsin1 (protein kinase C and casein kinase substrate in neurons 1): Pacsin1<Gt(OST287788)Lex>/Pacsin1<Gt(OST287788)Lex> PMID:22488361
- Rsad2 (radical S-adenosyl methionine domain containing 2): Rsad2<tm1Aki>/Rsad2<tm1Aki> PMID:21435586
- Siglech (sialic acid binding Ig-like lectin H): Siglech<tm1.1Ksat>/Siglech<tm1.1Ksat> PMID:22177923
- Sting1 (stimulator of interferon response cGAMP interactor 1): Sting1<gt>/Sting1<gt> PMID:23989956
- Tlr7 (toll-like receptor 7): Tlr7<tm1Flv>/Tlr7<tm1Flv> PMID:15034168
- Trim65 (tripartite motif-containing 65): Trim65<em1Cya>/Trim65<em1Cya> PMID:28031478
- Usp18 (ubiquitin specific peptidase 18): Usp18<tm1Dez>/Usp18<tm1Dez> PMID:24648452
- Zc3h7ait: Zc3h7ait<em1Caox>/Zc3h7ait<em1Caox> PMID:31036902
- Zdhhc1 (zinc finger, DHHC domain containing 1): Zdhhc1<tm1Yyiw>/Zdhhc1<tm1Yyiw> PMID:25299331
